exogenous
Homo sapiens, Harmonizome dataset GeneRIF Biological Term Annotations

Set type: biological term
Association: gene-biological term associations from literature-supported statements describing functions of genes
Measurement: association by literature curation

Genes (341):
ABCB1, ACLY, ACSL4, ACSS2, ADAR, ADCYAP1, ADM, AGTR1, AHI1, AHR, AICDA, AKT1, AKT2, ALDH1A3, ALOX5AP, ANPEP, ANXA5, APOA1, APOBEC3G, APOE, APP, AR, ARHGDIA, ASIC1, ASIC4,
ATM, ATOX1, ATP2A2, ATXN3, BAX, BCL2, BDNF, BIRC5, BMP7, BRCA1, BRCA2, BTK, CACNA1C, CASP14, CCND1, CCR5, CD1A, CD1B, CD1C, CD1D, CD247, CD274, CD28, CD40, CD40LG,
CDC25C, CDCP1, CDKN1A, CDKN1B, CDKN2A, CDKN2B, CDT1, CFH, CFTR, CLU, COL1A1, CRH, CRHR1, CSF1R, CSF2, CSN2, CSPG4, CSTA, CTTN, CXCL10, CXCL12, CXCL5, CXCL8, CXCR4, CYP19A1,
CYP2C9, DEFB4A, DFFB, DKK1, DNASE2B, DUOX2, DUOXA2, EGFR, EGR1, EIF2AK2, EIF2S1, ENPP2, EPAS1, EPO, ERBB4, ESR2, F13B, F3, FBL, FGF1, FGF12, FGF2, FGF7, FGFR1, FHIT,
FKBP5, FLT3LG, FOXO3, FSHR, G6PD, GABPA, GDF5, GEMIN5, GH1, GHRL, GJD3, GLP1R, GPC3, GRAP2, HEPACAM, HGF, HIF1A, HLA-DQA1, HMGB1, HMOX1, HRAS, HSPA5, HSPA9, HTN3, IAPP,
ICMT, ID1, ID3, IFNAR1, IFNB1, IFNG, IGF1, IGFBP2, IGFBP3, IGFBP5, IGL, IKBKB, IL10, IL11, IL15, IL18, IL18BP, IL1B, IL2, IL2RB, IL4, IL6, IL7, IL7R, ING4,
INHBA, INS, IPO7, IRAK1, IRS1, ITGA2B, ITGA5, ITGAV, ITGB1, ITGB3, ITGB6, KCNA5, KIF5B, KISS1, KIT, KITLG, KLF2, LACRT, LAMA5, LAMB1, LAMC1, LAMP2, LGALS3, LRP1, MAP3K3,
MAPK1, MAPK14, MAPK3, MAPT, MBTPS2, MCM2, MDM2, MGAT5, MIF, MIR141, MIR155, MIR21, MIR370, MIR9-1, MMP13, MMP9, MPO, MR1, MSTN, MTTP, MUC1, MUC17, MUC5AC, MXRA8, MYC,
MYCN, NAMPT, NFE2L2, NFKBIA, NGF, NKX3-2, NME2, NMNAT1, NOS3, NOTCH1, NOTCH2, NOX1, NOX4, NPPB, NR0B2, NR1I3, NTF3, NTRK1, NTRK2, ORAI1, PAPPA, PARD6A, PCNA, PDCD5, PDGFA,
PDGFB, PDGFRB, PDIA3, PEG10, PHF2, PIK3CA, PIK3CD, PITPNM1, PKDCC, PLA2G10, PLAU, PLAUR, PMS2, PNPLA6, POU2F1, POU5F1, PPARG, PRL, PROC, PRTN3, PSEN1, PSEN2, PTEN, PTGS2, PTH,
RAB3B, RAB3C, RAC1, RAD51, RAG1, RAG2, RAMP1, RARB, RCOR2, RECQL4, RET, RHOA, RNF2, ROR2, S100A7A, SAT1, SCARB1, SCD, SCG5, SCGB1A1, SCO2, SDC1, SEMA3F, SERPINA12, SERPING1,
SETMAR, SFTPA1, SFTPA2, SH2D1A, SHH, SIGLEC1, SLAMF1, SLC11A1, SLC27A2, SLC6A4, SMPD3, SNCA, SOCS5, SOCS7, SORT1, SOX2, SPARC, SPAST, SPDYA, SPHK1, SPINT2, SPP1, SRC, SSTR2, SSTR5,
STAT1, STK11, STUB1, TAP1, TARDBP, TDG, TERT, TGFA, TGFB1, TGFB2, TGFB3, TGFBR2, TGFBR3, TLR2, TLR4, TMPRSS9, TNF, TOLLIP, TOPORS, TP53, TP73, TRA, TRB, TREH, TSC22D3,
UGT1A1, UPF1, VASH1, VASP, VCAM1, VCP, VEGFA, VSX2, WAS, WFDC1, WNT3A, WT1, WWOX, XDH, ZEB2, ZMIZ1
